Transcription factor: Rax (retina and anterior neural fold homeobox)
Species: Mus musculus
Database: TFLink, small-scale evidence

Targets (1):
- Otx2 (orthodenticle homeobox 2): inferred by curator [TRRUST]; PMID 22090505, 29087512
